# Lassa Fever

Organism: Homo sapiens
Source: Harmonizome dataset DisGeNET Gene-Disease Associations
Set type: disease
Association: gene-disease associations curated from genetic association studies
Measurement: genetic association by data aggregation from genome-wide association and other genetic association studies

A viral infectious disease that results_in infection, has_material_basis_in Lassa virus, which is transmitted_by multimammate rat of the genus Mastomys. The infection has_symptom fever, has_symptom retrosternal pain, has_symptom sore throat, has_symptom back pain, has_symptom cough, has_symptom abdominal pain, has_symptom vomiting, has_symptom diarrhea, has_symptom conjunctivitis, has_symptom facial swelling, has_symptom proteinuria (protein in the urine), and has_symptom mucosal bleeding. (Human Disease Ontology, DOID_9537)

Genes (19):
- SLC17A5 (solute carrier family 17 member 5)
- TMBIM4 (transmembrane BAX inhibitor motif containing 4)
- LAMP3 (lysosome associated membrane protein 3)
- SARS1 (seryl-tRNA synthetase 1)
- EEF1E1 (eukaryotic translation elongation factor 1 epsilon 1)
- LAMP1 (lysosome associated membrane protein 1)
- DAG1 (dystroglycan 1)
- IFI30 (IFI30 lysosomal thiol reductase)
- ZNF197 (zinc finger protein 197)
- LAMTOR1 (late endosomal/lysosomal adaptor, MAPK and MTOR activator 1)
- LSAMP (limbic system associated membrane protein)
- CDKN2C (cyclin dependent kinase inhibitor 2C)
- ERVW-1 (endogenous retrovirus group W member 1, envelope)
- TPPP2 (tubulin polymerization promoting protein family member 2)
- SARS2 (seryl-tRNA synthetase 2, mitochondrial)
- UBE2I (ubiquitin conjugating enzyme E2 I)
- ATRAID (all-trans retinoic acid induced differentiation factor)
- MAFK (MAF bZIP transcription factor K)
- CFL1 (cofilin 1)

Link: https://www.disgenet.org/browser/0/1/0/C0023092
